UBLCP1 (Homo sapiens): relations recorded in curated interaction databases

UBLCP1 interacts with AASDHPPT (BioGRID) [PMID 35831314]; ADRM1 (BioGRID) [PMID 27114451]; AHR (BioGRID) [PMID 33961781]; BBS1 (BioGRID) [PMID 33961781]; BRAF (BioGRID) [PMID 27034005]; BRD4 (BioGRID) [PMID 32416067]; CABCOCO1 (BioGRID) [PMID 33961781]; CHI3L1 (BioGRID) [PMID 33961781]; CHRNA7 (BioGRID) [PMID 33961781]; CLPP (BioGRID) [PMID 32628020]; COLGALT1 (IntAct/BioGRID) [PMID 27880917]; DOK4 (BioGRID) [PMID 33961781]; ERP29 (BioGRID) [PMID 26344197]; EVA1C (BioGRID) [PMID 33961781]; FCGRT (BioGRID) [PMID 33961781]; FGB (IntAct/BioGRID) [PMID 28514442, 33961781]; FGF12 (BioGRID) [PMID 33961781]; FSD1 (IntAct/BioGRID) [PMID 26186194, 28514442, 33961781]; GOLPH3 (BioGRID) [PMID 33961781]; GTF2E2 (IntAct/BioGRID) [PMID 28514442, 33961781]; HNRNPL (BioGRID) [PMID 28611215]; HSPA8 (BioGRID) [PMID 32687490]; ITPA (BioGRID) [PMID 35831314]; KIAA1549 (BioGRID) [PMID 27034005]; LUM (BioGRID) [PMID 33961781].
UBLCP1 interacts with MAPT (BioGRID) [PMID 33961781]; MED17 (BioGRID) [PMID 33961781]; MILR1 (BioGRID) [PMID 33961781]; MMAB (BioGRID) [PMID 35831314]; MTPN (BioGRID) [PMID 33961781]; MYLK4 (BioGRID) [PMID 33961781]; NTNG1 (BioGRID) [PMID 33961781]; NUDT6 (IntAct/BioGRID) [PMID 26186194, 28514442, 33961781]; PAAF1 (IntAct/BioGRID) [PMID 27880917, 28539385]; PAQR3 (BioGRID) [PMID 33961781]; PGAP2 (BioGRID) [PMID 33961781]; PRKN (BioGRID) [PMID 35256949, 35509820]; PRPSAP1 (BioGRID) [PMID 22939629]; PRUNE2 (BioGRID) [PMID 33961781]; PSMB2 (IntAct/BioGRID) [PMID 27880917, 32723828]; PSMC1 (IntAct/BioGRID) [PMID 27880917, 28539385]; PSMC2 (IntAct/BioGRID) [PMID 27880917, 28539385]; PSMC3 (IntAct/BioGRID) [PMID 27880917]; PSMC4 (IntAct/BioGRID) [PMID 27880917, 28539385]; PSMC5 (IntAct/BioGRID) [PMID 27880917, 28539385]; PSMC6 (IntAct/BioGRID) [PMID 27880917, 28539385]; PSMD1 (IntAct/BioGRID) [PMID 27880917, 28539385]; PSMD10 (BioGRID) [PMID 28539385]; PSMD11 (IntAct/BioGRID) [PMID 27880917, 28539385]; PSMD12 (IntAct/BioGRID) [PMID 27880917, 28539385].
UBLCP1 interacts with PSMD13 (IntAct/BioGRID) [PMID 27880917, 28539385]; PSMD14 (IntAct/BioGRID) [PMID 27880917, 28539385]; PSMD2 (IntAct/BioGRID/HPRD) [PMID 16189514, 23667555, 25416956, 27880917, 28292943, 28539385 and 2 more]; PSMD3 (IntAct/BioGRID) [PMID 27880917, 28539385]; PSMD4 (IntAct/BioGRID) [PMID 27114451, 27880917]; PSMD6 (IntAct/BioGRID) [PMID 27880917, 28539385]; PSMD7 (IntAct/BioGRID) [PMID 27880917, 28539385]; PSMD8 (IntAct/BioGRID) [PMID 27880917, 28539385]; PTBP1 (BioGRID) [PMID 35831314]; RPL35A (BioGRID) [PMID 33961781]; RRP9 (IntAct/BioGRID) [PMID 30021884]; SEM1 (IntAct/BioGRID) [PMID 24811749]; SERBP1 (BioGRID) [PMID 33961781]; SMAD4 (BioGRID) [PMID 33961781]; SSUH2 (BioGRID) [PMID 33961781]; TARS1 (BioGRID) [PMID 26344197]; TIPARP (BioGRID) [PMID 35439318]; TOLLIP (BioGRID) [PMID 33545068]; TRIM67 (BioGRID) [PMID 36215168]; TSC22D4 (IntAct/BioGRID/HPRD) [PMID 16189514]; UBASH3A (BioGRID) [PMID 31659016]; UBE2K (BioGRID) [PMID 35831314]; UBE2M (BioGRID) [PMID 28581483]; UCHL5 (IntAct/BioGRID) [PMID 27880917, 34761751]; UNC45A (BioGRID) [PMID 33961781].
UBLCP1 interacts with WIF1 (BioGRID) [PMID 33961781]; ZBTB2 (BioGRID) [PMID 33961781]; ZFAND5 (BioGRID) [PMID 22939629]; ZRANB1 (BioGRID) [PMID 35944360].